GO term: motor neuron migration
Species: Caenorhabditis elegans
Database: Gene Ontology annotations
Description: The orderly movement of a motor neuron from one site to another. A motor neuron is an efferent neuron that passes from the central nervous system or a ganglion toward or to a muscle and conducts an impulse that causes movement.
Identifier: GO:0097475
Parent terms: is a neuron migration
Aspect: biological process
Evidence codes: IEA electronic annotation; IGI genetic interaction; IMP mutant phenotype

Genes annotated directly (8):
- cam-1 (Tyrosine-protein kinase receptor cam-1): involved in, IGI with egl-20, cwn-2 (results in movement of HSN; happens during embryo development ending in birth or egg hatching) PMID:18622031
- cfz-2 (Frizzled-2): involved in, IGI with lin-17, mom-5, mig-1 (results in movement of HSN; happens during embryo development ending in birth or egg hatching) PMID:18622031; IGI with lin-17, mig-1 (results in movement of HSN; happens during embryo development ending in birth or egg hatching) PMID:18622031; IGI with mig-1 (results in movement of HSN; happens during embryo development ending in birth or egg hatching) PMID:18622031; IEA
- cwn-1 (Protein Wnt-1): involved in, IGI with egl-20 (results in movement of HSN; happens during embryo development ending in birth or egg hatching) PMID:18622031; IGI with egl-20, cwn-2 (results in movement of HSN; happens during embryo development ending in birth or egg hatching) PMID:18622031; IGI with egl-20, cwn-2, lin-44 (results in movement of HSN; happens during embryo development ending in birth or egg hatching) PMID:18622031; IGI with cwn-2 (results in movement of HSN; happens during embryo development ending in birth or egg hatching) PMID:18622031; 4 more
- cwn-2 (Protein Wnt-2): involved in, IGI with egl-20 (results in movement of HSN; happens during embryo development ending in birth or egg hatching) PMID:18622031; IGI with egl-20, cam-1 (results in movement of HSN; happens during embryo development ending in birth or egg hatching) PMID:18622031; IGI with egl-20, cwn-1 (results in movement of HSN; happens during embryo development ending in birth or egg hatching) PMID:18622031; IGI with egl-20, cwn-1, lin-44 (results in movement of HSN; happens during embryo development ending in birth or egg hatching) PMID:18622031; 4 more
- egl-20 (Protein Wnt): involved in, IGI with cam-1, cwn-2 (results in movement of HSN; happens during embryo development ending in birth or egg hatching) PMID:18622031; IGI with cwn-1 (results in movement of HSN; happens during embryo development ending in birth or egg hatching) PMID:18622031; IGI with cwn-1, cwn-2 (results in movement of HSN; happens during embryo development ending in birth or egg hatching) PMID:18622031; IGI with cwn-1, cwn-2, lin-44 (results in movement of HSN; happens during embryo development ending in birth or egg hatching) PMID:18622031; 5 more
- lin-44 (Abnormal cell lineage protein 44): involved in, IGI with egl-20 (results in movement of HSN; happens during embryo development ending in birth or egg hatching) PMID:18622031; IGI with egl-20, cwn-1, cwn-2 (results in movement of HSN; happens during embryo development ending in birth or egg hatching) PMID:18622031; IGI with egl-20, cwn-2 (results in movement of HSN; happens during embryo development ending in birth or egg hatching) PMID:18622031; IGI with cwn-1 (results in movement of HSN; happens during embryo development ending in birth or egg hatching) PMID:18622031; 1 more
- mom-2 (Protein mom-2): involved in, IGI with egl-20, cwn-2 (results in movement of HSN; happens during embryo development ending in birth or egg hatching) PMID:18622031; IGI with cwn-1 (results in movement of HSN; happens during embryo development ending in birth or egg hatching) PMID:18622031
- mom-5 (Protein mom-5): involved in, IGI with lin-17, mig-1, cfz-2 (results in movement of HSN; happens during embryo development ending in birth or egg hatching) PMID:18622031; IEA
